Transcription factor: ZNF776 (zinc finger protein 776)
Species: Homo sapiens
Database: ChEA3 tissue library, hematopoietic
Content: genes co-expressed with the factor in samples of this tissue

Co-expressed genes (300):
RP11-640N20.1, HECTD1, RP11-471L13.3, IRF4, TTC21A, RP11-433O3.1, IGLJ1, HRK, IGKJ2, E2F5, IGKJ1, MAP2K4, IGKJ3, IGKJ5, RP11-777B9.4, RP11-123M21.2, RP11-462B18.3, SLC2A9, RP1-209B5.2, AQP8, WDR38, FOXI1, AC090958.1, CLASP1, RP11-452D2.1,
RGPD8, MINAR1, ZNF736P8Y, SLC25A16, KCTD18, PAK1, ZNF530, TMEM231, CTD-2207O23.12, AC008984.5, ZNF852, SATB1, AC005042.3, PDE6A, RPAP2, APBB2, RGS17, BCAS3, NOPCHAP1, CLDN19, RUFY2, TMEM242, CD79B, SNRPEP10, WNT9B,
NPAS3, FRK, SLC9A4, ANKRD65, NOL9, SLC30A3, RPP14, RP11-83M16.3, MTCO1P27, RP11-1109M24.7, ZNF454, C2orf81, RP11-583F24.7, OSGIN1, MZT1, AC254788.1, LRRC57, RP5-1063M23.3, NME7, MIPOL1, AC016694.2, CEP19, RP3-422G23.3, ZBED10P, IL1RAP,
IMMP1LP2, RP3-378P9.1, RBMY2AP, MRPS5P4, RP11-638D14.1, HSPD1P21, RBMY2CP, RBMY2DP, RP11-468N14.5, OR5H8, ETFBKMT, DNAJC19P3, AC005626.3, PCMTD1P3, OR52S1P, KRTAP3-2, RP11-52M17.1, MTCO3P1, OR5M7P, RP11-332E19.1, OR10S1, RP11-521F1.1, TNFRSF9, CDRT15P5, OR2A25,
TOMM22P2, RP11-642E20.3, CLCN2, RP11-79J24.1, SLC25A51P1, CHAF1B, RP13-526J3.1, NUTF2P4, FAM181A, RP11-339A11.3, OR2W5, ZNF471, C11orf65, RP5-878I13.2, PPP1R3F, HSPE1P13, CTD-2218K11.3, IPO13, CYCTP, RP11-332P22.2, ZNF277, EYA2, HMGN2P18, NEB, KLHL41,
CCDC13, RAX, CPN2, PDZK1, PGAM5, CLN5, IGHVII-30-1, CSPG4P12, RP5-984P4.1, RP11-536C10.3, PCDHB11, ZNF554, MORC1, RP11-141C7.2, SLC35F4, LRAT, PPP1R3G, RP11-638L3.2, MPHOSPH10, SCNN1G, LTO1, THUMPD1, SYT8, PDE4C, RPL35AP33,
SPECC1, SBSPON, POLR2J4, AKR1B15, AC008065.1, TPH2, PGAM1P10, TFAP2D, GPATCH2L, OR5G5P, RP11-725G5.3, INTU, FAM131A, TECRL, SYNPR, OR2I1, MS4A4E, CYP3A5, RP11-64C12.7, PLEKHD1, REG3A, TBC1D8, STAP2, RPL29P25, DEFA10P,
IQCE, KRT76, NUBPL, RP11-10O17.1, PXYLP1, KIAA1328, MAPT, TMEM212, PHB1P17, ELK1P1, RP11-718L23.1, CACNA1G, ASAH2B, SFTPB, RP11-286N22.8, RMDN1, CCDC38, TFPI, ZNF571, SLFN12L, ZNF805, DDX25, MRPS5, RGSL1, RP11-541H12.1,
PIMREG, DCP1A, CPLANE1, AC002523.1, RP11-184C23.4, DUX4L31, FAM74A4, NEGR1, SNX30, UNC79, AL049794.1, RP11-111M22.2, OR5AW1P, RP11-515E23.1, AOC4P, BCAS4, DNAJB7, CYP4F8, TNFRSF19, GHC-1077H7.2, SCD5, ACTG1P9, CLEC17A, TSPAN10, GTF2IRD2B,
DACT3, NECTIN4-AS1, RP1-37N7.6, IGKJ4, WWC1, LIN52, RP11-533K9.3, AC005178.1, DUOX2, KIR3DX1, SEPTIN12, CCDC27, AMN1, KRT18P6, MDS2, ZNF114, KRTAP15-1, CSMD2, ADGRF1, CH17-64J14.4, CCDC30, TIGD1, CTXND1, RNF157, ZNF713,
RP11-618I10.2, PEX26, OR5H7P, ARPC2, CFLAR, PHB1P15, KRT18P57, FAM47E-STBD1, DRC7, SLC12A8, RP11-322D14.1, ADAMTSL3, RP11-209M4.1, FAM228B, RP1L1, YWHAQP5, ZSWIM5P2, ETDB, RP11-757O6.4, ARHGAP28, SYTL2, KCNV1, VWA7, SECISBP2L, NNAT,
HYDIN, FGD4, IQCC, KCNH6, TATDN3, ADAMTS4, SLC35E3, CYP4F11, KLHL35, E2F3P2, SRARP, ENPP7P4, IZUMO2, RP11-144G6.13, HES2, CA5A, CDKL5, ATXN3, ADH1B, FARP1, PMS1, KCNB1, ZNF843, BTBD16, RASEF
